# chemical compound accumulation: decreased (serine)

Organism: Saccharomyces cerevisiae S288C
Source: Saccharomyces Genome Database phenotype annotations

Genes whose perturbation gives this phenotype (138):
- ADH3 (alcohol dehydrogenase ADH3): null, systematic mutation set PMID:27693354
- ADK1 (adenylate kinase ADK1): null, systematic mutation set PMID:27693354
- AEP1 (Aep1p): null, systematic mutation set PMID:27693354
- AGP2 (Agp2p): null, systematic mutation set PMID:27693354
- AIM22 (putative lipoate--protein ligase): null, systematic mutation set PMID:27693354
- ALD6 (aldehyde dehydrogenase (NADP(+)) ALD6): null, systematic mutation set PMID:27693354
- ASN2 (asparagine synthase (glutamine-hydrolyzing) 2): null, systematic mutation set PMID:27693354
- ATP25 (Atp25p): null, systematic mutation set PMID:27693354
- ATP5 (F1F0 ATP synthase subunit 5): null, systematic mutation set PMID:27693354
- BOL2 (Bol2p): null, systematic mutation set PMID:27693354
- BUD25 (Bud25p): null, systematic mutation set PMID:27693354
- CAT5 (putative monooxygenase CAT5): null, systematic mutation set PMID:27693354
- CBC2 (nuclear cap-binding protein subunit CBC2): null, systematic mutation set PMID:27693354
- CEM1 (fatty acid synthase CEM1): null, systematic mutation set PMID:27693354
- CIN8 (kinesin motor protein CIN8): null, systematic mutation set PMID:27693354
- COA3 (Coa3p): null, systematic mutation set PMID:27693354
- CSE2 (Cse2p): null, systematic mutation set PMID:27693354
- DLD3 (D-lactate dehydrogenase): null, classical genetics, slight decrease in extracellular levels of serine PMID:26774271
- DSS1 (exoribonuclease II): null, systematic mutation set PMID:27693354
- ELM1 (serine/threonine protein kinase ELM1): null, systematic mutation set PMID:27693354
- ELP2 (Elongator subunit ELP2): null, systematic mutation set PMID:27693354
- FLX1 (flavin adenine dinucleotide transporter FLX1): null, systematic mutation set PMID:27693354
- FYV1 (Dubious open reading frame; unlikely to encode a functional protein, based on available experimental and comparative sequence data; not conserved in closely related Saccharomyces species; mutation decreases survival upon exposure to K1 killer toxin): null, systematic mutation set PMID:27693354
- FYV4 (mitochondrial 37S ribosomal protein mS41 FYV4): null, systematic mutation set PMID:27693354
- FYV6 (Fyv6p): null, systematic mutation set PMID:27693354
- FZO1 (mitofusin): null, systematic mutation set PMID:27693354
- GCV3 (glycine decarboxylase subunit H): null, systematic mutation set PMID:27693354
- GEP5 (Gep5p): null, systematic mutation set PMID:27693354
- GLO3 (ADP-ribosylation factor GTPase-activating protein): null, systematic mutation set PMID:27693354
- GSH2 (glutathione synthase): null, systematic mutation set PMID:27693354
- GTF1 (glutamyl-tRNA(Gln) amidotransferase subunit F): null, systematic mutation set PMID:27693354
- GTR1 (Rag GTPase GTR1): null, systematic mutation set PMID:27693354
- HEM14 (oxygen-dependent protoporphyrinogen oxidase): null, systematic mutation set PMID:27693354
- HFA1 (acetyl-CoA carboxylase HFA1): null, systematic mutation set PMID:27693354
- HMO1 (Hmo1p): null, systematic mutation set PMID:27693354
- HTD2 (hydroxyacyl-thioester dehydratase HTD2): null, systematic mutation set PMID:27693354
- HTL1 (Htl1p): null, systematic mutation set PMID:27693354
- HUR1 (Hur1p): null, systematic mutation set PMID:27693354
- ILM1 (Ilm1p): null, systematic mutation set PMID:27693354
- ILV6 (acetolactate synthase regulatory subunit): null, systematic mutation set PMID:27693354
- IMG2 (mitochondrial 54S ribosomal protein mL49 IMG2): null, systematic mutation set PMID:27693354
- IPK1 (inositol pentakisphosphate 2-kinase): null, systematic mutation set PMID:27693354
- ISW1 (chromatin-remodeling ATPase ISW1): null, systematic mutation set PMID:27693354
- ITR1 (myo-inositol transporter ITR1): null, systematic mutation set PMID:27693354
- IXR1 (DNA-binding transcription repressor IXR1): null, systematic mutation set PMID:27693354
- JNM1 (Jnm1p): null, systematic mutation set PMID:27693354
- LAT1 (dihydrolipoyllysine-residue acetyltransferase): null, systematic mutation set PMID:27693354
- LEU3 (leucine-responsive transcriptional regulator LEU3): null, systematic mutation set PMID:27693354
- LGE1 (Lge1p): null, systematic mutation set PMID:27693354
- LIP2 (lipoyl(octanoyl) transferase LIP2): null, systematic mutation set PMID:27693354
- LPD1 (dihydrolipoyl dehydrogenase): null, systematic mutation set PMID:27693354
- LST7 (Lst7p): null, systematic mutation set PMID:27693354
- LYS14 (Lys14p): null, systematic mutation set PMID:27693354
- MDJ1 (Mdj1p): null, systematic mutation set PMID:27693354
- MDM10 (Mdm10p): null, systematic mutation set PMID:27693354
- MDM34 (ERMES complex subunit MDM34): null, systematic mutation set PMID:27693354
- MEC3 (Mec3p): null, systematic mutation set PMID:27693354
- MGM101 (Mgm101p): null, systematic mutation set PMID:27693354
- MGR3 (Mgr3p): null, systematic mutation set PMID:27693354
- MHR1 (mitochondrial 54S ribosomal protein mL67 MHR1): null, systematic mutation set PMID:27693354
- MON1 (guanine nucleotide exchange factor MON1): null, systematic mutation set PMID:27693354
- MPC2 (mitochondrial pyruvate carrier): null, systematic mutation set PMID:27693354
- MRH4 (ATP-dependent RNA helicase): null, systematic mutation set PMID:27693354
- MRP1 (mitochondrial 37S ribosomal protein mS43 MRP1): null, systematic mutation set PMID:27693354
- MRP21 (mitochondrial 37S ribosomal protein bS21m MRP21): null, systematic mutation set PMID:27693354
- MRPL10 (mitochondrial 54S ribosomal protein uL15m MRPL10): null, systematic mutation set PMID:27693354
- MRPL15 (mitochondrial 54S ribosomal protein mL57 MRPL15): null, systematic mutation set PMID:27693354
- MRPL36 (mitochondrial 54S ribosomal protein bL31m MRPL36): null, systematic mutation set PMID:27693354
- MRPL51 (mitochondrial 54S ribosomal protein mL43 MRPL51): null, systematic mutation set PMID:27693354
- MRPS5 (mitochondrial 37S ribosomal protein uS5m MRPS5): null, systematic mutation set PMID:27693354
- MRX14 (mitochondrial 54S ribosomal protein bL34m MRX14): null, systematic mutation set PMID:27693354
- MSS51 (Mss51p): null, systematic mutation set PMID:27693354
- MTC5 (Mtc5p): null, systematic mutation set PMID:27693354
- MTM1 (Mtm1p): null, systematic mutation set PMID:27693354
- NFU1 (Nfu1p): null, systematic mutation set PMID:27693354
- NPL3 (mRNA-binding protein NPL3): null, systematic mutation set PMID:27693354
- OAC1 (Oac1p): null, systematic mutation set PMID:27693354
- OCA1 (putative tyrosine protein phosphatase OCA1): null, systematic mutation set PMID:27693354
- OXA1 (membrane insertase OXA1): null, systematic mutation set PMID:27693354
- PCL5 (Pcl5p): null, systematic mutation set PMID:27693354
- PDA1 (pyruvate dehydrogenase (acetyl-transferring) subunit E1 alpha): null, systematic mutation set PMID:27693354
- PDX1 (Pdx1p): null, systematic mutation set PMID:27693354
- PET122 (Pet122p): null, systematic mutation set PMID:27693354
- PIB2 (Pib2p): null, systematic mutation set PMID:27693354
- PIM1 (ATP-dependent Lon protease PIM1): null, systematic mutation set PMID:27693354
- PML39 (Pml39p): null, systematic mutation set PMID:27693354
- PRO1 (glutamate 5-kinase): null, systematic mutation set PMID:27693354
- PRX1 (thioredoxin peroxidase PRX1): null, systematic mutation set PMID:27693354
- PSD1 (phosphatidylserine decarboxylase 1): null, systematic mutation set PMID:27693354
- PTC1 (type 2C protein phosphatase PTC1): null, systematic mutation set PMID:27693354
- RAD6 (E2 ubiquitin-conjugating protein RAD6): null, systematic mutation set PMID:27693354
- RNR1 (ribonucleotide-diphosphate reductase subunit RNR1): null, systematic mutation set PMID:27693354
- RNR4 (ribonucleotide-diphosphate reductase subunit RNR4): null, systematic mutation set PMID:27693354
- ROX3 (Rox3p): null, systematic mutation set PMID:27693354
- RPH1 (Rph1p): null, systematic mutation set PMID:27693354
- RPL12B (60S ribosomal protein uL11 RPL12B): null, systematic mutation set PMID:27693354
- RPL34B (60S ribosomal protein eL34 RPL34B): null, systematic mutation set PMID:27693354
- RPL7A (60S ribosomal protein uL30 RPL7A): null, systematic mutation set PMID:27693354
- RPP1A (ribosomal protein P1 RPP1A): null, systematic mutation set PMID:27693354
- RPS6A (40S ribosomal protein eS6 RPS6A): null, systematic mutation set PMID:27693354
- RPS8A (40S ribosomal protein eS8 RPS8A): null, systematic mutation set PMID:27693354
- RRG7 (Rrg7p): null, systematic mutation set PMID:27693354
- RSC1 (RSC subunit protein RSC1): null, systematic mutation set PMID:27693354
- RSM22 (tRNA methyltransferase RSM22): null, systematic mutation set PMID:27693354
- RSM26 (mitochondrial 37S ribosomal protein mS42 RSM26): null, systematic mutation set PMID:27693354
- RTC1 (Rtc1p): null, systematic mutation set PMID:27693354
- RTG2 (Rtg2p): null, systematic mutation set PMID:27693354
- RTR1 (RNA polymerase II subunit B1 CTD phosphatase RTR1): null, systematic mutation set PMID:27693354
- SAC1 (phosphatidylinositol-3-phosphatase SAC1): null, systematic mutation set PMID:27693354
- SEH1 (Seh1p): null, systematic mutation set PMID:27693354
- SER3 (phosphoglycerate dehydrogenase SER3): null, classical genetics, 50-60% decrease in intracellular levels of serine in early and mid-exponential phase cells backgroun PMID:26774271; null, systematic mutation set PMID:27693354
- SER33 (phosphoglycerate dehydrogenase SER33): null, classical genetics, 20-30% decrease in intracellular levels of serine in early and mid-exponential phase cells PMID:26774271
- SHY1 (cytochrome oxidase assembly protein SHY1): null, systematic mutation set PMID:27693354
- SIS2 (phosphopantothenoylcysteine decarboxylase complex subunit SIS2): null, systematic mutation set PMID:27693354
- SKP2 (putative SCF ubiquitin ligase complex subunit SKP2): null, systematic mutation set PMID:27693354
- SKY1 (serine/threonine protein kinase SKY1): null, systematic mutation set PMID:27693354
- SLS1 (Sls1p): null, systematic mutation set PMID:27693354
- STE14 (protein-S-isoprenylcysteine carboxyl O-methyltransferase): null, systematic mutation set PMID:27693354
- TCO89 (Tco89p): null, systematic mutation set PMID:27693354
- TEF4 (translation elongation factor EF1B gamma): null, systematic mutation set PMID:27693354
- TVP18 (Tvp18p): null, systematic mutation set PMID:27693354
- UGO1 (mitofusin complex protein UGO1): null, systematic mutation set PMID:27693354
- URE2 (glutathione peroxidase): null, systematic mutation set PMID:27693354
- USV1 (Usv1p): null, systematic mutation set PMID:27693354
- VPS33 (tethering complex ATP-binding subunit VPS33): null, systematic mutation set PMID:27693354
- VPS5 (sorting nexin 1): null, systematic mutation set PMID:27693354
- YBR085C-A (uncharacterized protein): null, systematic mutation set PMID:27693354
- YBR196C-A (uncharacterized protein): null, systematic mutation set PMID:27693354
- YBR221W-A (uncharacterized protein): null, systematic mutation set PMID:27693354
- YDJ1 (type I HSP40 co-chaperone YDJ1): null, systematic mutation set PMID:27693354
- YDL118W: null, systematic mutation set PMID:27693354
- YJR114W: null, systematic mutation set PMID:27693354
- YLR365W (uncharacterized protein): null, systematic mutation set PMID:27693354
- YNL319W: null, systematic mutation set PMID:27693354
- YOR199W: null, systematic mutation set PMID:27693354
- YOR200W: null, systematic mutation set PMID:27693354
- YPL062W (uncharacterized protein): null, systematic mutation set PMID:27693354
- YPL229W (uncharacterized protein): null, systematic mutation set PMID:27693354

Parent terms: is a chemical compound accumulation: decreased
